Organism: Bos taurus
Source: Gene Ontology annotations
Aspect: biological process
Evidence codes: IBA biological aspect of ancestor; IEA electronic annotation

Genes annotated directly (2):
- GSTO2 (glutathione S-transferase omega 2): involved in, IBA; IEA
- LOC785216 (glutathione S-transferase omega-1): involved in, IEA

Further genes annotated to more specific terms (3):
RGN GULO AKR1A1

GO term: L-ascorbic acid metabolic process
The chemical reactions and pathways involving L-ascorbic acid, (2R)-2-[(1S)-1,2-dihydroxyethyl]-4-hydroxy-5-oxo-2,5-dihydrofuran-3-olate; L-ascorbic acid is vitamin C and has co-factor and anti-oxidant activities in many species.
Identifier: GO:0019852
Synonyms: ascorbate metabolic process; ascorbate metabolism; L-ascorbic acid metabolism; vitamin C metabolic process; vitamin C metabolism
Parent terms: is a monosaccharide metabolic process; is a carboxylic acid metabolic process; is a lactone metabolic process
Child terms with annotated genes: L-ascorbic acid biosynthetic process (3)
